decreased neutrophil cell number
Mus musculus, Mouse Genome Informatics, Mammalian Phenotype annotations of single-gene genotypes

reduced count of the immature or mature forms of a granular leukocyte that in its mature form has a nucleus with three to five lobes connected by slender threads of chromatin, and cytoplasm containing fine inconspicuous granules and stainable by neutral dyes

Identifier: MP:0000222
Synonyms: decreased neutrophil count; decreased neutrophil number; neutropenia; reduced neutrophil cell number; reduced neutrophil count
Parent terms: is a decreased granulocyte number; is a abnormal neutrophil cell number
Child terms with annotated genes: absent neutrophils (1)

Genes whose perturbation gives this phenotype (139):
- Myd88 (myeloid differentiation primary response gene 88): Myd88<tm1Hlz>/Myd88<tm1Hlz> PMID:22586041; Myd88<tm1.1Defr>/Myd88<tm1.1Defr> PMID:26136579
- Serpinb1a (serine (or cysteine) peptidase inhibitor, clade B, member 1a): Serpinb1a<tm1.1Cben>/Serpinb1a<tm1.1Cben> PMID:17664292
- Atl2 (atlastin GTPase 2): Atl2<tm2b(EUCOMM)Hmgu>/Atl2<+>
- Zfp36l2 (zinc finger protein 36, C3H type-like 2): Zfp36l2<tm2Pjb>/Zfp36l2<tm2Pjb> PMID:19633199
- Csf3r (colony stimulating factor 3 receptor): Csf3r<tm1Eur>/Csf3r<tm1Eur> PMID:9639496; Csf3r<tm1Link>/Csf3r<tm1Link> PMID:8934575; Csf3r<tm2Eur>/Csf3r<tm2Eur> PMID:12468431; 3 more
- Ptgs2os (prostaglandin-endoperoxide synthase 2, opposite strand): Ptgs2os<tm1Scrp>/Ptgs2os<tm1Scrp> PMID:35365562
- Plscr1 (phospholipid scramblase 1): Plscr1<tm1Lex>/Plscr1<tm1Lex> PMID:12010804
- Nlrp12 (NLR family, pyrin domain containing 12): Nlrp12<tm1Jpyt>/Nlrp12<tm1Jpyt> PMID:20861349
- Hax1 (HCLS1 associated X-1): Hax1<tm1Jni>/Hax1<tm1Jni> PMID:18288109
- Il22 (interleukin 22): Il22<tm1Jcrd>/Il22<tm1Jcrd> PMID:23064362
- G6pc3 (glucose 6 phosphatase, catalytic, 3): G6pc3<tm1Jyc>/G6pc3<tm1Jyc> PMID:17318259
- Chrna7 (cholinergic receptor, nicotinic, alpha polypeptide 7): Chrna7<tm1Bay>/Chrna7<tm1Bay> PMID:18083057
- Rac2 (Rac family small GTPase 2): Rac2<tm1Mddw>/Rac2<tm1Mddw> PMID:10072071
- Hlb141: Hlb141/?
- Gt(ROSA)26Sor (gene trap ROSA 26, Philippe Soriano): Gt(ROSA)26Sor<tm1.1(Wls/YFP)Mbtr>/Gt(ROSA)26Sor<+> PMID:23918954
- Mfap5 (microfibrillar associated protein 5): Mfap5<tm1Mech>/Mfap5<tm1Mech> PMID:23963447
- Ccl3 (C-C motif chemokine ligand 3): Ccl3<tm1Unc>/Ccl3<tm1Unc> PMID:15517609
- Ifnb1 (interferon beta 1, fibroblast): Ifnb1<tm1Acgp>/Ifnb1<tm1Acgp> PMID:14597717
- Bag3 (BCL2-associated athanogene 3): Bag3<tm1.1Jhl>/Bag3<tm1.1Jhl> PMID:18840758
- Sgpl1 (sphingosine phosphate lyase 1): Sgpl1<Gt(OST58278)Lex>/Sgpl1<Gt(OST58278)Lex> PMID:19119317
- Myb (Myb proto-oncogene, transcription factor): Myb<boo>/Myb<boo> PMID:20610815
- Rag1 (recombination activating 1): Rag1<tm1Mom>/Rag1<tm1Mom> PMID:16272283
- Cdc7 (cell division cycle 7): Cdc7<tm1.1(KOMP)Vlcg>/Cdc7<+>
- Flnb (filamin, beta): Flnb<tm1b(KOMP)Wtsi>/Flnb<+>
- Itgb2 (integrin beta 2): Itgb2<m3Btlr>/Itgb2<m3Btlr>
- Sdhb (succinate dehydrogenase complex, subunit B, iron sulfur (Ip)): Sdhb<tm1b(EUCOMM)Hmgu>/Sdhb<+>
- Clec4e (C-type lectin domain family 4, member e): Clec4e<tm1.1Cfg>/Clec4e<tm1.1Cfg> PMID:18490740; Clec4e<tm1Tks>/Clec4e<tm1Tks> PMID:19171887
- Spata24 (spermatogenesis associated 24): Spata24<tm1b(EUCOMM)Wtsi>/Spata24<tm1b(EUCOMM)Wtsi>
- Tlr5 (toll-like receptor 5): Tlr5<tm1Flv>/Tlr5<tm1Flv> PMID:16891416
- Nudt15 (nudix hydrolase 15): Nudt15<em1Maska>/Nudt15<em1Maska> PMID:31645647; Nudt15<em1Maska>/Nudt15<+> PMID:31645647
- Asxl1 (ASXL transcriptional regulator 1): Asxl1<tm1.1Mjxu>/Asxl1<+> PMID:24255920
- Morrbid (myeloid RNA regulator of BCL2L11 induced cell death): Morrbid<em1Flv>/Morrbid<em1Flv> PMID:27525555; Morrbid<em1Flv>/Morrbid<+> PMID:27525555
- Tet1 (tet methylcytosine dioxygenase 1): Tet1<tm1.1Jae>/Tet1<tm1.1Jae> PMID:21816367
- cri (cribriform degeneration): cri/cri PMID:7382721
- Itgal (integrin alpha L): Itgal<tm1Hlz>/Itgal<tm1Hlz> PMID:15955836
- Pik3cg (phosphatidylinositol-4,5-bisphosphate 3-kinase catalytic subunit gamma): Pik3cg<tm2Ehi>/Pik3cg<tm2Ehi> PMID:17720808
- 1700016L21Rik (RIKEN cDNA 1700016L21 gene): 1700016L21Rik<Tg(Itgax-HBEGF/EGFP)57Lan>/0 PMID:23064362; 1700016L21Rik<Tg(Itgax-HBEGF/EGFP)57Lan>/0 PMID:22367054
- Tspan9 (tetraspanin 9): Tspan9<em1Tshu>/Tspan9<em1Tshu> PMID:34048705
- Nampt (nicotinamide phosphoribosyltransferase): Nampt<Gt(RRR084)Byg>/Nampt<+> PMID:18658108
- Zeb1 (zinc finger E-box binding homeobox 1): Zeb1<Tw>/Zeb1<+> PMID:21980308
- Cps1 (carbamoyl-phosphate synthetase 1): Cps1<em1(IMPC)H>/Cps1<+>
- Macroh2a1 (macroH2A.1 histone): Macroh2a1<tm1.1Oxbo>/Macroh2a1<tm1.1Oxbo> PMID:31439048
- Prkcd (protein kinase C, delta): Prkcd<tm1Msg>/Prkcd<tm1Msg> PMID:15232611
- Cftr (CF transmembrane conductance regulator): Cftr<tm2Mrc>/Cftr<tm2Mrc> PMID:15246977
- Bdp1 (B double prime 1, subunit of RNA polymerase III transcription initiation factor IIIB): Bdp1<em1(IMPC)Tcp>/Bdp1<+>
- Csf3 (colony stimulating factor 3 (granulocyte)): Csf3<tm1Ard>/Csf3<+> PMID:7521686; Csf3<tm1Ard>/Csf3<tm1Ard> PMID:7521686; Csf3<em1(IMPC)H>/Csf3<em1(IMPC)H>
- Il23a (interleukin 23, alpha subunit p19): Il23a<tm1Dnax>/Il23a<tm1Dnax> PMID:23064362
- Jam3 (junction adhesion molecule 3): Jam3<tm1Lex>/Jam3<tm1Lex> PMID:19109565
- Tmem127 (transmembrane protein 127): Tmem127<tm1(KOMP)Wtsi>/Tmem127<tm1(KOMP)Wtsi>
- Dicer1 (dicer 1, ribonuclease type III): Dicer1<tm1b(EUCOMM)Wtsi>/Dicer1<+>
- Susd6 (sushi domain containing 6): Susd6<tm1b(KOMP)Wtsi>/Susd6<tm1b(KOMP)Wtsi>
- C3ar1 (complement component 3a receptor 1): C3ar1<tm1Raw>/C3ar1<tm1Raw> PMID:12421977
- Arid4a (AT-rich interaction domain 4A): Arid4a<tm1Alb>/Arid4a<tm1Alb> PMID:18728284
- Rab27a (RAB27A, member RAS oncogene family): Rab27a<ash>/Rab27a<ash> PMID:23160464
- Trem1 (triggering receptor expressed on myeloid cells 1): Trem1<tm1.1Ahoru>/Trem1<tm1.1Ahoru> PMID:22719066
- Ecm1 (extracellular matrix protein 1): Ecm1<tm1b(EUCOMM)Hmgu>/Ecm1<+>
- Spi1 (Spi-1 proto-oncogene): Spi1<tm1Ram>/Spi1<tm1Ram> PMID:8896458
- C3 (complement component 3): C3<tm1Crr>/C3<tm1Crr> PMID:9367154
- Bcl6b (B cell CLL/lymphoma 6, member B): Bcl6b<tm2Dent>/Bcl6b<tm2Dent> PMID:17526724
- Adamts16 (ADAM metallopeptidase with thrombospondin type 1 motif 16): Adamts16<em1(IMPC)H>/Adamts16<em1(IMPC)H>
- Lrfn5 (leucine rich repeat and fibronectin type III domain containing 5): Lrfn5<em1(IMPC)Tcp>/Lrfn5<em1(IMPC)Tcp>
- Rexo2 (RNA exonuclease 2): Rexo2<tm1b(EUCOMM)Wtsi>/Rexo2<+>
- Nbeal2 (neurobeachin-like 2): Nbeal2<gps>/Nbeal2<gps> PMID:26950939
- Gsx1 (GS homeobox 1): Gsx1<tm1Ssp>/Gsx1<tm1Ssp> PMID:8631293
- Il1rl2 (interleukin 1 receptor-like 2): Il1rl2<tm1Hblu>/Il1rl2<tm1Hblu> PMID:23064362
- Cxcl5 (C-X-C motif chemokine ligand 5): Cxcl5<tm1.1Mkch>/Cxcl5<tm1.1Mkch> PMID:24509076
- Cd40 (CD40 antigen): Cd40<tm1Kik>/Cd40<tm1Kik> PMID:7534202
- Itgam (integrin alpha M): Itgam<tm1Myd>/Itgam<tm1Myd> PMID:9880401; Itgam<m1Btlr>/Itgam<m1Btlr>; Itgam<m1Btlr>/Itgam<+>
- F3 (coagulation factor III, tissue factor): F3<tm1.1Dwr>/F3<tm1.1Dwr> PMID:15215187
- Fbxo10 (F-box protein 10): Fbxo10<tm1b(KOMP)Wtsi>/Fbxo10<tm1b(KOMP)Wtsi>
- Clic5 (chloride intracellular channel 5): Clic5<jbg>/Clic5<jbg> PMID:20357015
- Sfrp1 (secreted frizzled-related protein 1): Sfrp1<tm1Bsk>/Sfrp1<tm1Bsk> PMID:14976225
- Lum (lumican): Lum<tm1Wwk>/Lum<tm1Wwk> PMID:17911102
- Cerk (ceramide kinase): Cerk<tm1Fbor>/Cerk<tm1Fbor> PMID:18292572
- Aspscr1 (ASPSCR1 tether for SLC2A4, UBX domain containing): Aspscr1<em1(IMPC)Tcp>/Aspscr1<em1(IMPC)Tcp>
- Mfng (MFNG O-fucosylpeptide 3-beta-N-acetylglucosaminyltransferase): Mfng<tm1.1Cfg>/Mfng<tm1.1Cfg> PMID:23118208
- Ccr2 (C-C motif chemokine receptor 2): Ccr2<tm1Mae>/Ccr2<tm1Mae> PMID:18843253; Ccr2<em1(IMPC)H>/Ccr2<em1(IMPC)H>
- Cnn2 (calponin 2): Cnn2<tm1Jin>/Cnn2<tm1Jin> PMID:18617524; Cnn2<tm1.2Jin>/Cnn2<tm1.2Jin> PMID:18617524
- Ltbr (lymphotoxin B receptor): Ltbr<tm1Kpf>/Ltbr<tm1Kpf> PMID:20226692
- Mfap2 (microfibrillar-associated protein 2): Mfap2<tm1a(KOMP)Wtsi>/Mfap2<tm1a(KOMP)Wtsi> PMID:27445989
- Son (Son DNA binding protein): Son<em1.1Bcgen>/Son<+> PMID:38290089
- Neurl4 (neuralized E3 ubiquitin protein ligase 4): Neurl4<em1(IMPC)Mbp>/Neurl4<em1(IMPC)Mbp>
- Usp45 (ubiquitin specific petidase 45): Usp45<em1(IMPC)H>/Usp45<em1(IMPC)H>
- Bhlhe41 (basic helix-loop-helix family, member e41): Bhlhe41<tm1.2Cdon>/Bhlhe41<tm1.2Cdon> PMID:19881507
- Acvr2a (activin receptor IIA): Acvr2a<tm1.1(KOMP)Vlcg>/Acvr2a<+>
- Cd19 (CD19 antigen): Cd19<tm1Tft>/Cd19<tm1Tft> PMID:11120817
- Samd9l (sterile alpha motif domain containing 9-like): Samd9l<tm1Homy>/Samd9l<tm1Homy> PMID:24029230; Samd9l<tm1Homy>/Samd9l<+> PMID:24029230
- Ube2b (ubiquitin-conjugating enzyme E2B): Ube2b<tm1b(EUCOMM)Wtsi>/Ube2b<+>
- Kiss1r (KISS1 receptor): Kiss1r<tm1.1Lex>/Kiss1r<tm1.1Lex> PMID:22067321
- Mgat4b (mannoside acetylglucosaminyltransferase 4, isoenzyme B): Mgat4b<tm1.1Jxm>/Mgat4b<tm1.1Jxm> PMID:20015870
- Usp32 (ubiquitin specific peptidase 32): Usp32<em1(IMPC)Mhzh>/Usp32<+>
- Cd177 (CD177 antigen): Cd177<tm1(KOMP)Vlcg>/Cd177<tm1(KOMP)Vlcg> PMID:25359465
- Il1r1 (interleukin 1 receptor, type I): Il1r1<tm1Roml>/Il1r1<tm1Roml> PMID:23064362
- Chst3 (carbohydrate sulfotransferase 3): Chst3<tm1Tmu>/Chst3<tm1Tmu> PMID:23118208
- Arhgap15 (Rho GTPase activating protein 15): Arhgap15<tm1Ehi>/Arhgap15<tm1Ehi> PMID:21551229
- Cd47 (CD47 antigen (Rh-related antigen, integrin-associated signal transducer)): Cd47<tm1Fpl>/Cd47<tm1Fpl> PMID:18453616
- Trp53 (transformation related protein 53): Trp53<tm1.1Manf>/Trp53<tm1.1Manf> PMID:24013501
- Il17ra (interleukin 17 receptor A): Il17ra<tm1Koll>/Il17ra<tm1Koll> PMID:11514607
- Cxcl15 (C-X-C motif chemokine ligand 15): Cxcl15<tm1Lira>/Cxcl15<tm1Lira> PMID:11207292
- Avp (arginine vasopressin): Avp<tm1b(EUCOMM)Wtsi>/Avp<+>
- Rabggta (Rab geranylgeranyl transferase, a subunit): Rabggta<tm1.1(KOMP)Vlcg>/Rabggta<+>
- Itgae (integrin alpha E, epithelial-associated): Itgae<tm1b(EUCOMM)Wtsi>/Itgae<tm1b(EUCOMM)Wtsi>
- Cxcl9 (C-X-C motif chemokine ligand 9): Cxcl9<tm1b(EUCOMM)Wtsi>/Cxcl9<tm1b(EUCOMM)Wtsi>
- Stx11 (syntaxin 11): Stx11<tm1.2Ics>/Stx11<tm1.2Ics> PMID:23160464
- Slc37a4 (solute carrier family 37 (glucose-6-phosphate transporter), member 4): Slc37a4<tm1Jyc>/Slc37a4<tm1Jyc> PMID:12925567
- Cr2 (complement receptor 2): Cr2<tm1Crr>/Cr2<tm1Crr> PMID:11120817
- Prdm11 (PR domain containing 11): Prdm11<tm1.1Ahl>/Prdm11<tm1.1Ahl> PMID:26263558
- Pfkfb2 (6-phosphofructo-2-kinase/fructose-2,6-biphosphatase 2): Pfkfb2<tm1b(KOMP)Wtsi>/Pfkfb2<tm1b(KOMP)Wtsi>
- Mdm2 (MDM2 proto-oncogene): Mdm2<tm1Bay>/Mdm2<tm1Mep> PMID:12509446
- Hnrnph1 (heterogeneous nuclear ribonucleoprotein H1): Hnrnph1<tm1b(KOMP)Wtsi>/Hnrnph1<+>
- Fstl1 (follistatin-like 1): Fstl1<tm1b(EUCOMM)Hmgu>/Fstl1<tm1b(EUCOMM)Hmgu>
- Il17a (interleukin 17A): Il17a<tm1Yiw>/Il17a<tm1Yiw> PMID:23064362
- Pla2g10 (phospholipase A2, group X): Pla2g10<tm1Kiku>/Pla2g10<tm1Kiku> PMID:18506007
- Msn (moesin): Msn<tm1Sts>/Y PMID:22875842
- Ampd1 (adenosine monophosphate deaminase 1): Ampd1<tm1b(KOMP)Wtsi>/Ampd1<+>
- Gfi1b (growth factor independent 1B): Gfi1b<tm1b(EUCOMM)Hmgu>/Gfi1b<+>
- hlb156: hlb156/?
- Serpinb2 (serine (or cysteine) peptidase inhibitor, clade B, member 2): Serpinb2<tm1Dgi>/Serpinb2<tm1Dgi> PMID:9892694; Serpinb2<tm2Dgi>/Serpinb2<tm2Dgi> PMID:9892694
- Cib1 (calcium and integrin binding 1): Cib1<tm1b(EUCOMM)Hmgu>/Cib1<tm1b(EUCOMM)Hmgu>
- Glra2 (glycine receptor, alpha 2 subunit): Glra2<tm1b(KOMP)Wtsi>/Y
- Synj1 (synaptojanin 1): Synj1<tm1b(EUCOMM)Wtsi>/Synj1<+>
- Atp5if1 (ATP synthase inhibitory factor subunit 1): Atp5if1<em1Jpy>/Atp5if1<em1Jpy> PMID:34298397
- Fam3d (FAM3 metabolism regulating signaling molecule D): Fam3d<em1Wko>/Fam3d<em1Wko> PMID:29853563
- Kera (keratocan): Kera<tm1Cyl>/Kera<tm1Cyl> PMID:17911102
- Cebpa (CCAAT/enhancer binding protein alpha): Cebpa<tm8.1Nerl>/Cebpa<tm8.1Nerl> PMID:18394553; Cebpa<tm2Btp>/Cebpa<tm2Btp> PMID:22715416
- Lgals2 (lectin, galactose-binding, soluble 2): Lgals2<tm1.1Cfg>/Lgals2<tm1.1Cfg> PMID:23118208
- Plac9 (placenta specific 9): Plac9<tm1b(EUCOMM)Hmgu>/Plac9<tm1b(EUCOMM)Hmgu>
- Pkn1 (protein kinase N1): Pkn1<tm1b(KOMP)Wtsi>/Pkn1<tm1b(KOMP)Wtsi>
- Prf1 (perforin 1 (pore forming protein)): Prf1<tm1Sdz>/Prf1<tm1Sdz> PMID:23160464
- Fastk (Fas-activated serine/threonine kinase): Fastk<tm1.1Andp>/Fastk<tm1.1Andp> PMID:20363972
- Riox2 (ribosomal oxygenase 2): Riox2<tm1Mtsun>/Riox2<tm1Mtsun> PMID:23748603
- Gnmt (glycine N-methyltransferase): Gnmt<tm1Ymac>/Gnmt<tm1Ymac> PMID:17937387
- Mthfd1 (methylenetetrahydrofolate dehydrogenase (NADP+ dependent), methenyltetrahydrofolate cyclohydrolase, formyltetrahydrofolate synthase): Mthfd1<tm1.1Rzn>/Mthfd1<+> PMID:23704330
- Zfp574 (zinc finger protein 574): Zfp574<em1Btlr>/Zfp574<em1Btlr> PMID:39047044
- Tnfrsf1a (tumor necrosis factor receptor superfamily, member 1a): Tnfrsf1a<tm2b(EUCOMM)Wtsi>/Tnfrsf1a<tm2b(EUCOMM)Wtsi>
- Gfi1 (growth factor independent 1 transcription repressor): Gfi1<tm1Tmo>/Gfi1<tm1Tmo> PMID:11810106; Gfi1<tm2Tmo>/Gfi1<tm2Tmo> PMID:15252036; Gfi1<tm4Tmo>/Gfi1<tm4Tmo> PMID:16397623; 1 more
- Tifab (TRAF-interacting protein with forkhead-associated domain, family member B): Tifab<tm1.1Dsta>/Tifab<tm1.1Dsta> PMID:26458771
- Mtor (mechanistic target of rapamycin kinase): Mtor<tm1Lgm>/Mtor<tm1Lgm> PMID:21079150
- Btk (Bruton agammaglobulinemia tyrosine kinase): Btk<xid>/Btk<xid> PMID:15117762
